chlorophyll biosynthetic process
Arabidopsis thaliana, Gene Ontology annotations

The chemical reactions and pathways resulting in the formation of chlorophyll, any compound of magnesium complexed in a porphyrin (tetrapyrrole) ring and which functions as a photosynthetic pigment, from less complex precursors.

Identifier: GO:0015995
Synonyms: chlorophyll anabolism; chlorophyll biosynthesis; chlorophyll formation; chlorophyll synthesis
Parent terms: is a porphyrin-containing compound biosynthetic process; is a chlorophyll metabolic process; is a pigment biosynthetic process
Aspect: biological process
Evidence codes: IBA biological aspect of ancestor; IDA direct assay; IEA electronic annotation; IMP mutant phenotype; ISS sequence or structural similarity; TAS traceable author statement

Genes annotated directly (28):
- ISPF (isoprenoid F): acts upstream of or within, IMP PMID:16231155 | involved in, IBA
- CHLM (magnesium-protoporphyrin IX methyltransferase): acts upstream of or within, TAS PMID:11784318; IMP PMID:17135235 | involved in, IMP PMID:17135235; IEA
- POR C (protochlorophyllide oxidoreductase C): acts upstream of or within, TAS PMID:10838072 | involved in, IEA
- PIL5 (phytochrome interacting factor 3-like 5): acts upstream of or within, IMP PMID:15448264
- HEMC (hydroxymethylbilane synthase): acts upstream of or within, TAS PMID:8192681 | involved in, IEA
- EMB3143 (YCF54): acts upstream of or within, IMP PMID:29443418 | involved in, IBA
- ALB1 (ALBINA 1): acts upstream of or within, TAS PMID:9418040 | involved in, IEA
- IPP1 (isopentenyl diphosphate isomerase 1): acts upstream of or within, TAS PMID:9484444 | involved in, IEA
- PORA (protochlorophyllide oxidoreductase A): acts upstream of or within, TAS PMID:7659751 | involved in, IEA
- FLU (Tetratricopeptide repeat (TPR)-like superfamily protein): acts upstream of or within, IMP PMID:11606728 | involved in, IEA
- CHLI2 (magnesium chelatase i2): acts upstream of or within, IMP PMID:18846282; IMP PMID:19363094; TAS PMID:7575622; ISS PMID:11842180 | involved in, IEA; IBA
- PCB2 (NAD(P)-binding Rossmann-fold superfamily protein): acts upstream of or within, TAS PMID:15632054; IMP PMID:15695432 | involved in, IBA; IEA
- GUN4 (protein GENOMES UNCOUPLED 4): acts upstream of or within, TAS PMID:15884974
- CIP7 (COP1-interacting protein 7): acts upstream of or within, IDA PMID:9668129 | involved in, IMP PMID:9668129
- CHLI1 (P-loop containing nucleoside triphosphate hydrolases superfamily protein): acts upstream of or within, TAS PMID:11842180; TAS PMID:7575622 | involved in, IEA; IBA
- HEMA1 (Glutamyl-tRNA reductase family protein): acts upstream of or within, IMP PMID:10631248 | involved in, IEA
- AT1G74470 (Pyridine nucleotide-disulfide oxidoreductase family protein): acts upstream of or within, IDA PMID:9492312 | involved in, IEA; IBA
- AT2G40400 (DUF399 family protein, putative (DUF399 and DUF3411)): acts upstream of or within, IMP PMID:25036828
- LZF1 (light-regulated zinc finger protein 1): acts upstream of or within, IMP PMID:18182030
- DXPS1 (1-deoxy-D-xylulose 5-phosphate synthase 1): involved in, IBA
- IPP2 (isopentenyl pyrophosphate:dimethylallyl pyrophosphate isomerase 2): acts upstream of or within, TAS PMID:9484444 | involved in, IEA
- PORB (protochlorophyllide oxidoreductase B): acts upstream of or within, TAS PMID:7659751 | involved in, IEA
- FdC2 (2Fe-2S ferredoxin-like superfamily protein): involved in, IMP PMID:37427830
- ACLA-1 (ATP-citrate lyase A-1): acts upstream of or within, IMP PMID:15608338
- RIF10 (polyribonucleotide nucleotidyltransferase): acts upstream of or within, IMP PMID:16531478
- CLA1 (Deoxyxylulose-5-phosphate synthase): acts upstream of or within, IMP PMID:10982425 | involved in, IBA
- CH1 (Pheophorbide a oxygenase family protein with Rieske 2Fe-2S domain-containing protein): acts upstream of or within, IMP PMID:10468639; IMP PMID:10758481 | involved in, IBA; IEA
- CRD1 (dicarboxylate diiron protein, putative (Crd1)): acts upstream of or within, IMP PMID:23555952 | involved in, IEA; IBA

Genes annotated directly: involved in, IEA (15):
- G4 (UbiA prenyltransferase family protein)
- GSA1 (glutamate-1-semialdehyde-2,1-aminomutase)
- GSA2 (glutamate-1-semialdehyde 2,1-aminomutase 2)
- GUN5 (magnesium-chelatase subunit chlH, chloroplast, putative / Mg-protoporphyrin IX chelatase, putative (CHLH))
- HEMA2 (Glutamyl-tRNA reductase family protein)
- HEMA3 (Glutamyl-tRNA reductase family protein)
- HEMB1 (Aldolase superfamily protein)
- hemb2 (Aldolase superfamily protein)
- HEMD (uroporphyrinogen-III synthase family protein)
- HEME1 (Uroporphyrinogen decarboxylase)
- HEME2 (Uroporphyrinogen decarboxylase)
- hemf2 (Coproporphyrinogen III oxidase)
- HEMG2 (Flavin containing amine oxidoreductase family)
- LIN2 (Coproporphyrinogen III oxidase)
- PPOX
